# ventricular cardiac muscle cell differentiation (GO:0055012)

Organism: Rattus norvegicus
Source: miEAA, GO Annotations indirect mature

microRNAs (4):
rno-miR-9a-5p, rno-miR-27a-3p, rno-miR-145-5p, rno-miR-27b-3p
